Phenotype: decreased size of the pronephric kidney
Species: Xenopus tropicalis
Database: Xenbase phenotype annotations
Description: An abnormal reduction in the size of the pronephric kidney.
Identifier: XPO:0128109
Synonyms: abnormally small pronephric kidney

Genes whose perturbation gives this phenotype (1):
- zmym2 (zinc finger MYM-type containing 2): morpholino injection PMID:32891193
